# HOXD13 (homeobox D13)

Organism: Homo sapiens
Source: ChEA3 tissue library, lymphatic
Content: genes co-expressed with the factor in samples of this tissue

Co-expressed genes (300):
FOXO1B, UBE2V1P8, OR7A1P, GPR32P1, SEMA6B, DLEC1P1, RP11-337C18.4, FTLP4, RP11-598G2.1, GSX2, OR5M12P, RNF7P1, RP11-291C6.1, GRPEL2P2, TARS2P1, RPL23AP16, OR10J2P, AC005040.3, RP1-142F18.2, GS1-542M4.3, RP11-546B8.3, LCE2A, HMGN1P4, RP11-166J5.1, PIGPP3,
AC018696.1, RP11-77B22.1, RP11-138H8.4, RP11-248C1.4, USP9YP26, AGGF1P6, SETP2, LCE2C, RP11-561N12.8, GAPDHP16, RP11-686D22.6, KRTAP4-9, ATP5MC1P8, ZNF734P, FGFR3P6, NMNAT1P2, AKAP12, NXT1P1, RP11-347H15.6, RP1-225L15.1, DPPA5, RAB9AP4, RP11-118M12.1, CTD-2356P16.6, RP11-272J7.6,
RP11-51C14.1, EI24P1, RSL24D1P2, GARIN3P1, ELOCP30, XTBD1P1, RP11-593P24.4, RPL5P19, MPPE1P1, RP11-332G1.1, PSAT1P4, CTSL3P, EI24, RP11-47G4.1, USP9YP36, RP11-654F3.1, NXPE2P1, OR10Q2P, HMGN1P20, HES2, PGAM1P1, FAM8A3P, OR4A44P, RP11-432M8.17, FGFR3P1,
TRIML1, RP11-111G20.3, CTD-2345H1.1, RP11-68D16.2, RP11-564P9.1, FOXR2, SCN5A, ELOCP24, CTC-499B15.1, ICMT, RP3-422G23.4, AC073621.2, RP11-326K13.2, RPL34P3, OR4A43P, OR7E149P, USP9YP35, RPL3P13, CUBNP2, AC068538.2, P3H4, EPHA2, ATP5PFP1, DNAJA1P4, MYO10,
PDPN, SNRPCP5, RP11-344N17.6, CDC14C, ART2BP, FJX1, MTND6P13, C11orf98P1, FABP5P4, TMT1AP1, PLK2, CTD-2545G14.2, PGAM5P1, NPS, S100A7P3, CTD-2057J6.2, RP11-753E22.2, AC006499.4, OR4F5, MRPS21P7, NMNAT1P4, RP11-1081L13.3, TCF15, NOX4, NIPA2P4,
OR10G5P, NOC2LP2, EPHB2, RP11-295P22.4, AC063976.1, OR7E121P, FAM171A1, PPM1F, EML1, RPL7AP61, RASIP1, PRAMEF5, FKBP4P8, RP11-282M16.1, RP11-281O15.5, KRT18P45, AC072061.2, STSP1, IFNL3, CT47A11, PTPN14, RPS3AP1, CNN2P2, AC114755.3, KRTAP19-3,
OR8K4P, KCTD8, TOR4A, SPANXN3, RP11-133L14.2, RP11-257K9.8, MYOF, C6orf141, UCK2, PTGES3P5, ADAM15, ABCB10P1, MTND1P17, HSPG2, CEACAMP4, RP11-302K17.4, ELOCP32, RP11-112N19.1, OR4F16, OR4F29, ACVRL1, DNM1P17, KRTAP1-3, AL121657.4, NANS,
LRFN4, RP11-831F12.4, TMPOP1, FZD4, CTD-2372A4.1, RIN2, RP11-356M17.1, MREGP1, OR8K5, OR10J4, RP11-216P16.4, PXDN, LPCAT2BP, ACTN1, MTCO1P52, MEMO1P4, TANC1, C19orf81, LA16C-4G1.4, LCE1F, CKS1BP5, CTSLP6, CTD-2571L23.9, OR4A42P, FOXN3P1,
PTCHD4, OR52N5, MESTP2, HSPD1P8, SYT1, OR4A21P, RP11-356O22.4, RP11-989E6.13, OR5M3, SLC35E4, DUXAP2, SDAD1P3, RP11-499P1.1, POLR2LP1, EIF4EP5, RP11-275I14.2, RP11-973N13.5, SSU72L4, RP11-627K11.5, RNASEH1P2, MTND3P17, PIGFP3, SEPTIN14P1, PLXNA2, AC007967.3,
SSU72L5, LAMB1, IFNA16, KRTAP3-3, PSG10P, CH17-223I5.1, MICALL1, RP11-318K12.1, TEAD4, RP11-666A8.11, CTC-550B14.1, RPIAP1, BSNDP3, PGF, RP11-153F5.3, AC016696.1, GCLM, NBPF21P, CLEC14A, OR8I1P, KRTAP19-4, MTND4P18, KRTAP27-1, RP11-758I14.2, SSX11P,
CR769776.3, AC037482.2, KRTAP19-2, AC074338.5, KRTAP9-8, AC011225.1, RP11-489C13.1, RP11-328P23.2, SNRPGP13, AC123900.2, OR2U1P, DEFB115, RP11-115L11.1, ZNRF2P1, OR5H5P, RP11-5A11.1, MRPL42P3, RP11-589C21.1, LCE3B, PODXL, RPL12P5, LA16C-60G3.7, SPHK1, SYNC, CYCSP1,
PKN3, EXTL3, RPSAP62, DDX43P1, ABCA3, ADM, RP11-485B17.3, RP11-178H8.3, RP11-583F24.3, DCHS2, RP11-640I15.2, APLP2, DOCK4, RP5-1068H6.1, WDR95P, OR8U8, AC010184.1, RP11-530I17.2, RP11-659P15.2, RP11-1281K21.9, RP11-708H21.1, SPINT3, ESM1, KRTAP23-1, USP17L17
